Organism: Homo sapiens
Source: Harmonizome dataset DISEASES Text-mining Gene-Disease Association Evidence Scores
Set type: disease
Association: gene-disease associations from automated text-mining of biomedical literature
Measurement: association by text-mining

Genes (32):
- FILIP1 (filamin A interacting protein 1)
- PIK3C2A (phosphatidylinositol-4-phosphate 3-kinase catalytic subunit type 2 alpha)
- RND1 (Rho family GTPase 1)
- AVP (arginine vasopressin)
- POMC (proopiomelanocortin)
- ADRB2 (adrenoceptor beta 2)
- CLNK (cytokine dependent hematopoietic cell linker)
- ADH5 (alcohol dehydrogenase 5 (class III), chi polypeptide)
- BTNL2 (butyrophilin like 2)
- MARCKS (myristoylated alanine rich protein kinase C substrate)
- STAB2 (stabilin 2)
- AMY2A (amylase alpha 2A)
- HBA2 (hemoglobin subunit alpha 2)
- RNASE3 (ribonuclease A family member 3)
- IL5 (interleukin 5)
- A1BG (alpha-1-B glycoprotein)
- CXCL8 (C-X-C motif chemokine ligand 8)
- CPB2 (carboxypeptidase B2)
- IL2RA (interleukin 2 receptor subunit alpha)
- ELANE (elastase, neutrophil expressed)
- NEUROD1 (neuronal differentiation 1)
- EPCAM (epithelial cell adhesion molecule)
- CYGB (cytoglobin)
- PLG (plasminogen)
- PCLAF (PCNA clamp associated factor)
- CD59 (CD59 molecule (CD59 blood group))
- PTPRC (protein tyrosine phosphatase receptor type C)
- F8 (coagulation factor VIII)
- FLNC (filamin C)
- PPBP (pro-platelet basic protein)
- MUC5B (mucin 5B, oligomeric mucus/gel-forming)
- DNMT3B (DNA methyltransferase 3 beta)

Set: status asthmaticus
An asthma that is a life threatening condition with progressive respiratory failure, which does not respond to standard treatment. (Human Disease Ontology, DOID_9362)
